ZFP36 (ZFP36 zinc finger CCCH-type)
Homo sapiens, RegNetwork

Targets (8):
CXCL8, ELAVL1, HIF1A, IL2, IL6, LATS2, SERPINB2, VEGFA
